Compounds and their targets, DrugCentral
Organism: Bacillus thermoproteolyticus

racecadotril: Thermolysin (npr; pIC50 5.02; enzyme)
